microRNA set: SSX2IP
Species: Homo sapiens
Database: miEAA, NPInter mature

microRNAs (75):
hsa-miR-519a-3p, hsa-miR-1275, hsa-miR-6835-3p, hsa-miR-4271, hsa-miR-29b-2-5p, hsa-miR-106a-3p, hsa-miR-302b-3p, hsa-miR-520e-3p, hsa-miR-27b-3p, hsa-miR-29a-5p, hsa-miR-362-3p, hsa-miR-367-3p, hsa-miR-190a-5p, hsa-miR-3182, hsa-miR-219a-5p, hsa-miR-296-3p, hsa-miR-651-5p, hsa-miR-4262, hsa-miR-485-3p, hsa-miR-26a-2-3p, hsa-miR-339-5p, hsa-miR-520b-3p, hsa-miR-23b-3p, hsa-miR-526b-3p, hsa-miR-27a-3p,
hsa-miR-302a-3p, hsa-miR-3140-3p, hsa-miR-3125, hsa-miR-500b-5p, hsa-miR-373-3p, hsa-miR-302e, hsa-miR-106b-3p, hsa-miR-1303, hsa-miR-382-5p, hsa-miR-93-3p, hsa-miR-1305, hsa-miR-217-5p, hsa-miR-9-3p, hsa-miR-3121-3p, hsa-miR-329-3p, hsa-miR-425-5p, hsa-miR-7-2-3p, hsa-miR-519b-3p, hsa-miR-501-3p, hsa-miR-3154, hsa-miR-1251-5p, hsa-miR-302c-3p, hsa-miR-374a-3p, hsa-miR-17-3p, hsa-miR-4264,
hsa-miR-372-3p, hsa-miR-520f-3p, hsa-miR-23a-3p, hsa-miR-10b-3p, hsa-miR-181a-3p, hsa-miR-425-3p, hsa-miR-25-3p, hsa-miR-5688, hsa-miR-6884-5p, hsa-miR-4261, hsa-miR-520a-3p, hsa-miR-520c-3p, hsa-miR-103a-2-5p, hsa-miR-10a-3p, hsa-miR-181c-3p, hsa-miR-181b-5p, hsa-miR-20a-3p, hsa-miR-302d-3p, hsa-miR-520d-3p, hsa-miR-495-3p, hsa-miR-1284, hsa-miR-20b-3p, hsa-miR-625-3p, hsa-miR-181d-5p, hsa-miR-519d-3p
